Organism: Homo sapiens
Source: Rat Genome Database disease ontology annotations
Evidence codes: ISO sequence orthology

Genes annotated directly (1):
- TNF (tumor necrosis factor): ISO PMID:23996384

Further genes annotated to more specific terms (1):
NAA80

Disease: High-Frequency Hearing Loss
Hearing loss in frequencies above 1000 hertz.
Identifier: DOID:9008455
Synonyms: high frequency deafness
Parent terms: is a sensorineural hearing loss; is a Hearing Loss
Child terms with annotated genes: auroneurodental syndrome (1)
